Organism: Homo sapiens
Source: Harmonizome dataset DISEASES Text-mining Gene-Disease Association Evidence Scores
Set type: disease
Association: gene-disease associations from automated text-mining of biomedical literature
Measurement: association by text-mining

Genes (337):
TP53, ZNF135, UPK2, UCA1, KRT20, SERPINB3, FGFR3, CDH1, HRAS, BLCAP, UPK3A, SPRR2G, CNTN2, ERBB2, SPACA9, HEPACAM, UPK1B, PTGS2, BIRC5, IFNA21, MCRIP2, IL2, NEK7, IFNA17, CDKN2A,
SMTN, MUC7, CDX2, LITAF, EGFR, KRT7, AMFR, FGF1, TERT, RASSF1, STEAP2, FGF2, ANG, CCND1, MMP2, RALB, LAMC3, LZTS2, RBX1, GATA3, MAGEA8, KLK3, RNF20, GOLGA5, HBA1,
HLA-DQB2, GBP5, IFNA2, MKI67, HBA2, PCDH10, IFNA6, CASP3, FN1, HMGN5, IGF2, UBE2M, HPD, PDCD6IP, ACP3, ANKRD6, GSTP1, FASLG, MUC1, DAPK1, PDPN, MMP9, S100A7, CAPN9, AGGF1,
CDY2A, CD44, PCDH17, RSF1, TNFRSF21, RFXANK, RB1, PTEN, ZNF77, HGF, NBL1, PCNA, CDH13, EDIL3, CTNNAL1, TPBG, ANGPTL1, STEAP4, PAK1, GBP2, KRT19, TIMP2, NTNG2, ACLY, NSD3,
GALNT1, KRT18, NMUR2, RTKN, CD6, SOX4, HCLS1, CDKN1A, TYMP, GSTM5, FGF13, HNRNPM, ZNF384, MAGEA12, CERS2, GSTA3, GSTA2, GSTA4, SRC, GSTA1, BSG, RPL3, PMF1, GSTM4, CD4,
KRT8, ANLN, SART3, KDM5B, BIRC7, GSTM1, STEAP3, PIWIL2, FHIT, THBD, SRL, SERPINB1, CA9, PARP1, IFNA1, GSTT4, ADAMTS7, GSTT1, DMBT1, EZH2, HIF1A, DLGAP5, BAX, CSF1, SLC39A8,
SFN, SLC45A3, CDY1B, SLC2A1, LZTS1, SYP, MIB1, FRK, AMACR, FOXQ1, HSPH1, EFNA3, GABRE, PRDM6, FADD, ELAVL3, FUT6, STPG1, VEGFC, FGF17, CLU, ZC2HC1A, ABCC3, CPM, FGF6,
PSCA, DLK1, GEMIN4, CYP4B1, TGFB1, PPP1R13L, GJA1, ADCY4, LDHB, SPR, SMUG1, FGF4, AHRR, ASXL1, SERPINB6, ATP5PO, STEAP1, ENO2, DNMT3B, LACTB, GART, ADCY7, CDH2, PLAU, PLAAT4,
EIF3A, EIF4EBP1, CTSD, TPM4, TAB1, EDNRB, HOXA13, DAB2IP, NID2, MFGE8, OPCML, PSMB10, FGF8, PROK1, PDZD2, CD82, CD40LG, VEGFA, TAP1, TNFSF14, GBP1, GPR17, IL3, POLB, ADCY1,
PDCD5, CD1A, ADCY3, IFNB1, MXI1, HMBS, SRSF1, CCNE1, NTM, GSR, CHGA, TSPO, MUC2, CD34, P2RX1, CDH17, CD27, TGFBR1, HSPA4, DNTT, TBP, ADCY10, FGFR2, ACTG1, MCM7,
ADAM28, DSP, AQP7, DNMT1, MMP14, FGF5, THBS1, CNN1, ILK, HAS3, CDC25C, MBTPS2, ADCY9, MDK, ODC1, ADCY6, B3GAT1, ERCC2, CDA, ADCY5, LYZ, PLG, CTAG2, POLL, NMS,
KIF11, CUL1, SKP1, SDF4, CCNB1, MSH3, TCHH, CEACAM5, CDX1, NAPSA, TGFBR2, VIL1, S100P, JAG1, GPC3, NOTCH1, DLL1, EML4, COX4I1, FLOT1, KLKB1, HOXA5, ESAM, PLK2, SEPTIN4,
PCYT1A, IGFBP3, IL23R, FGF3, TNFRSF6B, MAGEA4, EPAS1, SPAG9, DHDH, HAS2, FOLH1, POU5F1, MAGEA1, WARS1, WWOX, GRP, IGFBP5, FSCN3, PTS, KRT5, P4HB, MUC5B, FSCN2, TNF, NTN1,
CDKN1B, CYP2A6, MMP10, GLI2, GCH1, HAS1, GP5, CFB, BCL2, PRDX5, PLK1, ANXA1

Gene set: bladder carcinoma
A carcinoma that forms in tissues of the bladder.. Bladder carcinoma is a carcinoma arising from the bladder epithelium. Approximately 90% of the bladder carcinomas are transitional cell carcinomas. The remainder are squamous cell carcinomas, adenocarcinomas and small cell neuroendocrine carcinomas.|A carcinoma that arises_from tissues of the bladder.|A carcinoma arising from the bladder epithelium. Approximately 90% of the bladder carcinomas are transitional cell carcinomas. The remainder are squamous cell carcinomas, adenocarcinomas and small cell neuroendocrine carcinomas. (Experimental Factor Ontology, EFO_0000292)
